Transcription factor: TBX21 (T-box transcription factor 21)
Species: Homo sapiens
Database: ChEA3 tissue library, fibroblast
Content: genes co-expressed with the factor in samples of this tissue

Co-expressed genes (300):
AQP9, DIRAS3, NAGS, TLR2, NPTX2, DEFB105A, TIPE3, MT1A, LTA, FRMD3, IL33R, PSMA6P3, SERPINE1, AKR1C1, ABLIM3, AC017104.4, AC073621.2, RNF175, FKBP5, CES1P2, INSC, CES1, TRNP1, MICD, PTGS1,
OR10AB1P, NANOGNB, MICF, GLULP5, CYP19A1, ELK3, CTB-60E11.11, ITGA5, WIF1, IL36R, SEC14L2, MYC, DDX39BP2, DUSP5, BATF, GLUL, HS3ST2, VSTM2L, FKBP1A, SPRY2, BICD1P1, STEAP1B, ALLC, CTC-479C5.6, TFPI2,
PLXNA2, CLUH, CNBD1, MMP19, GNPNAT1, THBD, CD7, AQP7P3, MT2A, STEAP1, ITPR3, EMP1, HS3ST3A1, AC084121.17, ANPEP, SACK1G, SLC25A22, CCDC86, PTPN1, ERGIC1, B3GNT5, CHST2, TTC24, COL6A3, MIOS,
RP11-670E13.3, STEAP3, PF4, IL31, SMTN, LRRC59, MYPN, TSLIG3A, SLC20A1, MTCO1P12, RP11-248B24.5, FAM167A, PXN, COL6A1, PROB1, ANO3, CEND1P1, IFI44, TTLL12, OXSR1, NRCAM, TRAM2, VGF, FBLN5, SLC17A9,
HIVEP3, SPHK1, CPNE7, AC114814.2, MAPKAPK3, C11orf97, DEFB134, GNB4, CNR1, ANGPTL4, BOP1, NOC2L, NOL6, TRBV12-5, PES1, ATAD3A, TIPARP, FOSL1, METTL9, APCDD1L, PTGER2, GREB1L, TRMT6, DHX37, PHC2,
YAP1P1, CRYBG1, PNP, HOXC5, IFNA22P, LDLRAD3, HPCAL1, ATAD3B, HIPK2, VARS1, IPO7, CS, PAK2, STXBP5, RTL9, NANOGNBP1, MYBBP1A, AUP1, ADPRHL1, MT1L, HMGA1, EIF4G1, SH2B3, CRLF1, CD300LB,
IL1R2, USP12, RP11-959F10.6, CDH20, SPRY4, ARHGAP22, TBX1, NID1, AOX1, RP11-561N12.6, PWP2, MCL1, FAM120A, EPB41L5, PSME3, PER1, AC255361.1, FAM180A, DOT1L, MMP3, SLC43A3, MAN1A1, OPN3, FAM25A, INSYN2B,
DDX21, GATAD2A, NUP188, IL1R1, RFX8, TMCC3, PPP2CB, XPO6, VN1R110P, TJP2, E2F4, SYNCRIP, QSOX2, HIP1R, SNAI1, SIPA1L3, SRPX, NT5E, NOP2, EIF5A, URB1, IMPDH1, NOP56P1, NUS1, CA12,
ZKSCAN8P2, DRAP1, IGLL4P, TFDP1, PRRX1, CARMIL2, PABPC4, C1orf162, TMEM201, RP11-296L22.7, KPNA3, ERCC1, STX1A, NTSR1, ST3GAL4, SMIM3, KLHL17, ALOXE3, PTBP1, ITPRIP, ATF3, ADCY7, FLVCR2, PA2G4, LRRC8C,
ADCY3, PPRC1, MAP2K3, DNAJB5, CLN6, UBC, U2AF2, CARM1, PPP6R1, FTH1P20, ARHGDIA, PAQR3, IGF2BP2, MOSMO, TUBA1C, NCLN, RP5-877J2.1, TUBB4B, AJAP1, LTBP1, KLF16, EIF4H, EFHD2, DDX60, ITGA10,
IRAK1, PITRM1, IL13RA2, SHANK3, VDAC1, ODF4, PIEZO1, TELO2, TBKBP1, SENP3, SGTA, PPAN, REPS1, ZC3HAV1, PFKP, RASA3, HIP1, MGLL, TRIM25, KCTD12, TOMM40, UBE3C, MAP4K4, LY6G6F, LPXN,
EHD4, UAP1, MED24, DLST, CORO1C, CAD, FN1, PITPNC1, OGDH, HMGN2P6, ITGB3, CES1P1, TWNK, RP11-11A9.1, BICD2, TBX18, APPL2, HMOX1, SF1, HSD3B7, ADGRE5, CCBE1, KHSRP, STEAP2, NOLC1
